# PMC7561386-Table 1.XLSX-Selected DEG UP 131-Name

Organism: Homo sapiens
Source: Enrichr library Rummagene signatures
Set type: gene sets mined from supplementary tables of open-access papers
Resource: https://rummagene.com/

Labelled up (97):
- ABCC3 (ATP binding cassette subfamily C member 3)
- ACP3 (acid phosphatase 3)
- ADAP1 (ArfGAP with dual PH domains 1)
- AKAP3 (A-kinase anchoring protein 3)
- ALCAM (activated leukocyte cell adhesion molecule)
- ALDH1A3 (aldehyde dehydrogenase 1 family member A3)
- ANKMY1 (ankyrin repeat and MYND domain containing 1)
- ANKRD65 (ankyrin repeat domain 65)
- ANO5 (anoctamin 5)
- ATAD2 (ATPase family AAA domain containing 2)
- ATF1 (activating transcription factor 1)
- ATP11B (ATPase phospholipid transporting 11B (putative))
- BIRC2 (baculoviral IAP repeat containing 2)
- BRME1 (break repair meiotic recombinase recruitment factor 1)
- CARD6 (caspase recruitment domain family member 6)
- CCDC191 (coiled-coil domain containing 191)
- CCL2 (C-C motif chemokine ligand 2)
- CCL5 (C-C motif chemokine ligand 5)
- CD274 (CD274 molecule)
- CD44 (CD44 molecule (IN blood group))
- CD82 (CD82 molecule)
- CELF5 (CUGBP Elav-like family member 5)
- CFAP300 (cilia and flagella associated protein 300)
- CSF2RB (colony stimulating factor 2 receptor subunit beta)
- CXCL1 (C-X-C motif chemokine ligand 1)
- CXCL2 (C-X-C motif chemokine ligand 2)
- CXCL3 (C-X-C motif chemokine ligand 3)
- CXCL9 (C-X-C motif chemokine ligand 9)
- DLG3 (discs large MAGUK scaffold protein 3)
- DYNLT2B (dynein light chain Tctex-type 2B)
- EHF (ETS homologous factor)
- EID3 (EP300 interacting inhibitor of differentiation 3)
- FAM187A (family with sequence similarity 187 member A)
- FCGR2A (Fc gamma receptor IIa)
- FCGR2B (Fc gamma receptor IIb)
- FCGR2C (Fc gamma receptor IIc (gene/pseudogene))
- GLCE (glucuronic acid epimerase)
- GPR157 (G protein-coupled receptor 157)
- GPR68 (G protein-coupled receptor 68)
- HABP4 (hyaluronan binding protein 4)
- HAVCR2 (hepatitis A virus cellular receptor 2)
- HRH1 (histamine receptor H1)
- HSH2D (hematopoietic SH2 domain containing)
- ICAM1 (intercellular adhesion molecule 1)
- IDO1 (indoleamine 2,3-dioxygenase 1)
- IER5 (immediate early response 5)
- IL10 (interleukin 10)
- IL12A (interleukin 12A)
- IL15 (interleukin 15)
- IL23A (interleukin 23 subunit alpha)
- IL6 (interleukin 6)
- IL6R (interleukin 6 receptor)
- IL6ST (interleukin 6 cytokine family signal transducer)
- IRF2BPL (interferon regulatory factor 2 binding protein like)
- ISLR2 (immunoglobulin superfamily containing leucine rich repeat 2)
- ITPRIPL2 (ITPRIP like 2)
- KCNS3 (potassium voltage-gated channel modifier subfamily S member 3)
- LDAF1 (lipid droplet assembly factor 1)
- LRRC75B (leucine rich repeat containing 75B)
- MAP4K3 (mitogen-activated protein kinase kinase kinase kinase 3)
- ME3 (malic enzyme 3)
- MYO1G (myosin IG)
- NDST2 (N-deacetylase and N-sulfotransferase 2)
- NECTIN3 (nectin cell adhesion molecule 3)
- NFE2L3 (NFE2 like bZIP transcription factor 3)
- NGFR (nerve growth factor receptor)
- NPC1 (NPC intracellular cholesterol transporter 1)
- OR5B21 (olfactory receptor family 5 subfamily B member 21)
- P2RX4 (purinergic receptor P2X 4)
- PACC1 (proton activated chloride channel 1)
- PHYH (phytanoyl-CoA 2-hydroxylase)
- POU2F2 (POU class 2 homeobox 2)
- PPCS (phosphopantothenoylcysteine synthetase)
- PRSS27 (serine protease 27)
- PRXL2C (peroxiredoxin like 2C)
- RAD23A (RAD23 nucleotide excision repair protein A)
- RAPGEF1 (Rap guanine nucleotide exchange factor 1)
- SATB2 (SATB homeobox 2)
- SBNO2 (strawberry notch homolog 2)
- SERPINB2 (serpin family B member 2)
- SH2B3 (SH2B adaptor protein 3)
- SH3TC1 (SH3 domain and tetratricopeptide repeats 1)
- SNAPC1 (small nuclear RNA activating complex polypeptide 1)
- ST6GALNAC2 (ST6 N-acetylgalactosaminide alpha-2,6-sialyltransferase 2)
- STK32C (serine/threonine kinase 32C)
- TAPBP (TAP binding protein)
- TEX22 (testis expressed 22)
- TLR4 (toll like receptor 4)
- TNF (tumor necrosis factor)
- TTC39B (tetratricopeptide repeat domain 39B)
- VCAM1 (vascular cell adhesion molecule 1)
- VEGFA (vascular endothelial growth factor A)
- ZNF486 (zinc finger protein 486)
- ZNF506 (zinc finger protein 506)
- ZNF679 (zinc finger protein 679)
- ZNF722 (zinc finger protein 722)
- ZNF735 (zinc finger protein 735)

Study: PMC7561386
